Organism: Homo sapiens
Source: miEAA, miRTarBase mature

microRNAs (84):
- hsa-miR-103b
- hsa-miR-122-5p
- hsa-miR-1248
- hsa-miR-1258
- hsa-miR-1296-5p
- hsa-miR-130a-5p
- hsa-miR-136-5p
- hsa-miR-142-5p
- hsa-miR-143-5p
- hsa-miR-183-3p
- hsa-miR-2052
- hsa-miR-2110
- hsa-miR-23a-3p
- hsa-miR-23b-3p
- hsa-miR-23c
- hsa-miR-24-3p
- hsa-miR-2909
- hsa-miR-3121-5p
- hsa-miR-3135b
- hsa-miR-3140-3p
- hsa-miR-3150a-3p
- hsa-miR-3158-3p
- hsa-miR-3183
- hsa-miR-3194-3p
- hsa-miR-335-5p
- hsa-miR-33a-5p
- hsa-miR-33b-5p
- hsa-miR-340-5p
- hsa-miR-3606-5p
- hsa-miR-3652
- hsa-miR-376a-3p
- hsa-miR-376b-3p
- hsa-miR-3909
- hsa-miR-3910
- hsa-miR-4260
- hsa-miR-4284
- hsa-miR-431-5p
- hsa-miR-4312
- hsa-miR-4430
- hsa-miR-4446-3p
- hsa-miR-4450
- hsa-miR-450a-2-3p
- hsa-miR-4517
- hsa-miR-451b
- hsa-miR-4723-3p
- hsa-miR-4761-3p
- hsa-miR-488-3p
- hsa-miR-495-5p
- hsa-miR-504-3p
- hsa-miR-5088-5p
- hsa-miR-518a-3p
- hsa-miR-518b
- hsa-miR-518c-3p
- hsa-miR-518d-3p
- hsa-miR-518f-3p
- hsa-miR-5197-5p
- hsa-miR-548m
- hsa-miR-551b-5p
- hsa-miR-5572
- hsa-miR-5590-3p
- hsa-miR-5681a
- hsa-miR-5691
- hsa-miR-5693
- hsa-miR-5698
- hsa-miR-6499-3p
- hsa-miR-6730-5p
- hsa-miR-6758-5p
- hsa-miR-6763-5p
- hsa-miR-6769b-3p
- hsa-miR-6804-5p
- hsa-miR-6805-3p
- hsa-miR-6810-5p
- hsa-miR-6852-3p
- hsa-miR-6856-3p
- hsa-miR-6856-5p
- hsa-miR-6857-5p
- hsa-miR-6868-3p
- hsa-miR-7111-3p
- hsa-miR-7112-3p
- hsa-miR-7844-5p
- hsa-miR-7848-3p
- hsa-miR-8057
- hsa-miR-891a-3p
- hsa-miR-98-5p

microRNA set: ZNF281
